Organism: Saccharomyces cerevisiae S288C
Source: Gene Ontology annotations
Aspect: biological process
Evidence codes: IBA biological aspect of ancestor; IDA direct assay; IEA electronic annotation; IGI genetic interaction; IMP mutant phenotype

Genes annotated directly (4):
- FAS2: involved in, IMP PMID:1735446; IDA PMID:19679086; IEA
- ACC1 (acetyl-CoA carboxylase ACC1): involved in, IMP PMID:6103540; IEA
- HFA1 (acetyl-CoA carboxylase HFA1): involved in, IGI with ACC1 PMID:14761959; IEA
- FAS1: involved in, IMP PMID:1735446; IDA PMID:19679086; IMP PMID:4127627; IBA; 1 more

Complexes and other annotated entities (1):
- Fatty-acyl-CoA synthase: involved in, IDA PMID:19679086

GO term: long-chain fatty acid biosynthetic process
The chemical reactions and pathways resulting in the formation of a long-chain fatty acid. A long-chain fatty acid has an aliphatic tail containing 13 to 22 carbons.
Identifier: GO:0042759
Synonyms: long-chain fatty acid anabolism; long-chain fatty acid biosynthesis; long-chain fatty acid formation; long-chain fatty acid synthesis
Parent terms: is a long-chain fatty acid metabolic process; is a fatty acid biosynthetic process
